gga-miR-1772-5p
Gallus gallus, miRDB v6.0

Method: targets predicted by MirTarget, scored from 50 to 100; a score above 80 is most likely real

Predicted targets, score 80 to 90 (75):
- ARID5B (AT-rich interaction domain 5B)
- ARL5A (ADP ribosylation factor like GTPase 5A)
- ATG4C (autophagy related 4C cysteine peptidase)
- ATP8A2 (ATPase phospholipid transporting 8A2)
- BCL2L13 (BCL2 like 13)
- BTG1 (BTG anti-proliferation factor 1)
- C18orf32 (C18orf32 homolog)
- CCDC169 (coiled-coil domain containing 169)
- CCSER1 (coiled-coil serine rich protein 1)
- CLASP1 (cytoplasmic linker associated protein 1)
- CLOCK (clock circadian regulator)
- CMTR2 (cap methyltransferase 2)
- CSF1R (colony stimulating factor 1 receptor)
- CTIF (CBP80/20-dependent translation initiation factor)
- DDX6 (DEAD-box helicase 6)
- ELOVL6 (ELOVL fatty acid elongase 6)
- EXOSC2 (exosome component 2)
- FAM162B (family with sequence similarity 162 member B)
- FAM219A (family with sequence similarity 219 member A)
- FAM3C (family with sequence similarity 3, member C)
- FHDC1 (FH2 domain containing 1)
- GID4 (GID complex subunit 4 homolog)
- GIGYF2 (GRB10 interacting GYF protein 2)
- GOLIM4 (golgi integral membrane protein 4)
- GRIN2A (glutamate ionotropic receptor NMDA type subunit 2A)
- GSR (glutathione-disulfide reductase)
- H6PD (hexose-6-phosphate dehydrogenase (glucose 1-dehydrogenase))
- HECW2 (HECT, C2 and WW domain containing E3 ubiquitin protein ligase 2)
- IKZF2 (IKAROS family zinc finger 2)
- INTS2 (integrator complex subunit 2)
- KIAA0930 (KIAA0930)
- KICS2 (KICSTOR subunit 2)
- LBH (LBH regulator of WNT signaling pathway)
- LIN52 (lin-52 DREAM MuvB core complex component)
- LOC100857632 (multiple PDZ domain protein-like)
- LRRN1 (leucine rich repeat neuronal 1)
- MCU (mitochondrial calcium uniporter)
- METTL14 (methyltransferase like 14)
- MFAP3L (microfibrillar associated protein 3 like)
- MLLT1 (MLLT1, super elongation complex subunit)
- MTMR9 (myotubularin related protein 9)
- MVB12B (multivesicular body subunit 12B)
- NARS2 (asparaginyl-tRNA synthetase 2, mitochondrial (putative))
- OPN4-1 (photopigment melanopsin-like)
- PDSS1 (prenyl (decaprenyl) diphosphate synthase, subunit 1)
- PGM2 (phosphoglucomutase 2)
- PKP2 (plakophilin 2)
- PLXND1 (plexin D1)
- POLD3 (DNA polymerase delta 3, accessory subunit)
- POLR2J (polymerase (RNA) II (DNA directed) polypeptide J, 13.3kDa)
- PPP1R15B (protein phosphatase 1 regulatory subunit 15B)
- PRTG (protogenin)
- RAB32 (RAB32, member RAS oncogene family)
- RASL10B (RAS like family 10 member B)
- RBM20 (RNA binding motif protein 20)
- RFLNA (refilin A)
- RFNG (RFNG O-fucosylpeptide 3-beta-N-acetylglucosaminyltransferase)
- RGS4 (regulator of G-protein signaling 4)
- SAMD12 (sterile alpha motif domain containing 12)
- SBDS (SBDS ribosome maturation factor)
- SCG5 (secretogranin V)
- SGTB (small glutamine rich tetratricopeptide repeat containing beta)
- SLF1 (SMC5-SMC6 complex localization factor 1)
- SNAPIN (SNAP associated protein)
- STK32A (serine/threonine kinase 32A)
- SYT11 (synaptotagmin 11)
- TASP1 (taspase 1)
- TNFRSF13B (TNF receptor superfamily member 13B)
- TNIK (TRAF2 and NCK interacting kinase)
- UBN2 (ubinuclein 2)
- UHRF1 (ubiquitin like with PHD and ring finger domains 1)
- VCPKMT (valosin containing protein lysine methyltransferase)
- WDR33 (WD repeat domain 33)
- WDTC1 (WD and tetratricopeptide repeats 1)
- ZNF365 (zinc finger protein 365)

Predicted targets, score 90 to 100 (27):
ADCY5 ANKRD52 ASH2L ATP2A2 C6orf89 CCNA1 CREB1 CUL1 DAB1 FAM168B FOXO1 GABRA3 GALNT12 KCNQ5 LOC416086 LRRC1 NET1 PPP3CA PPP6R3 PQLC3 PTPN2 RBM15 SLC35E1 SOX11 SPATA2
TMEM259 XKR6

Transcript models since retired from RefSeq, score 80 or more (51):
- XM_004936919
- XM_004938330
- XM_015275975
- XM_015276115
- XM_015276116
- XM_015276851
- XM_015278324
- XM_015278427
- XM_015278535
- XM_015279206
- XM_015283863
- XM_015284526
- XM_015284905
- XM_015284906
- XM_015286779
- XM_015286784
- XM_015286785
- XM_015286805
- XM_015286807
- XM_015288121
- XM_015288128
- XM_015289489
- XM_015289832
- XM_015290919
- XM_015290922
- XM_015290924
- XM_015290931
- XM_015290932
- XM_015290933
- XM_015290934
- XM_015290935
- XM_015290936
- XM_015291525
- XM_015292118
- XM_015293116
- XM_015293332
- XM_015293940
- XM_015294035
- XM_015294250
- XM_015294508
- XM_015294509
- XM_015294716
- XM_015297072
- XM_015298004
- XM_015299362
- XM_015299507
- XM_015301618
- XM_015301620
- XM_417506
- XM_420471
- XM_426211
